zonula adherens maintenance
Sus scrofa, Gene Ontology annotations

Maintaining the zonula adherens junction, the cell-cell adherens junction formed near the apex of epithelial cells.

Identifier: GO:0045218
Parent terms: is a adherens junction maintenance
Aspect: biological process
Evidence codes: IBA biological aspect of ancestor; IEA electronic annotation

Genes annotated directly (2):
- PLEKHA7 (pleckstrin homology domain containing A7): involved in, IBA
- KIFC3 (kinesin family member C3): involved in, IEA
